GO term: chemoattraction of axon
Species: Homo sapiens
Database: Gene Ontology annotations
Description: The process in which a neuron growth cone is directed to a specific target site in response to an attractive chemical signal.
Identifier: GO:0061642
Parent terms: is a positive chemotaxis; part of axon guidance; part of cellular response to chemical stimulus
Child terms with annotated genes: chemoattraction of dopaminergic neuron axon (1); chemoattraction of serotonergic neuron axon (1)
Aspect: biological process
Evidence codes: IEA electronic annotation

Genes annotated directly (1):
- GDNF (glial cell derived neurotrophic factor): involved in, IEA

Further genes annotated to more specific terms (2):
WNT5A, WNT7B
